Organism: Escherichia coli K-12 MG1655
Source: iModulonDB, dataset precise1k
Method: independent component analysis of an RNA expression compendium
Expression variance explained: 1.81%

Member genes:
- glsA (b0485): glutaminase 1 [Amino acid transport and metabolism]
- ybaT (b0486): putative transporter YbaT [Amino acid transport and metabolism]
- gadC (b1492): L-glutamate:4-aminobutyrate antiporter [Amino acid transport and metabolism]
- gadB (b1493): glutamate decarboxylase B [Amino acid transport and metabolism]
- rcsB (b2217): DNA-binding transcriptional activator RcsB [Transcription]
- yhiM (b3491): inner membrane protein with a role in acid resistance [Function unknown]
- slp (b3506): starvation lipoprotein [Cell wall/membrane/envelope biogenesis]
- dctR (b3507): putative DNA-binding transcriptional regulator DctR [Transcription]
- yhiD (b3508): inner membrane protein YhiD [Function unknown]
- hdeB (b3509): periplasmic acid stress chaperone [Cell wall/membrane/envelope biogenesis]
- hdeA (b3510): HdeA monomer, chaperone active form [Cell wall/membrane/envelope biogenesis]
- hdeD (b3511): acid-resistance membrane protein [Function unknown]
- gadE (b3512): DNA-binding transcriptional activator GadE [Transcription]
- mdtE (b3513): multidrug efflux pump membrane fusion protein MdtE [Cell wall/membrane/envelope biogenesis]
- mdtF (b3514): multidrug efflux pump RND permease MdtF [Defense mechanisms]
- gadA (b3517): glutamate decarboxylase A [Amino acid transport and metabolism]
- aidB (b4187): putative acyl-CoA dehydrogenase AidB [Lipid transport and metabolism]
- yjjU (b4377): putative patatin-like phospholipase YjjU [Function unknown]
- yjjV (b4378): putative DNase YjjV [Replication, recombination and repair]

iModulon: GadXW iModulon
Regulator: GadX and GadW
Function: Glutamate-dependent acid resistance system; multidrug efflux
Category: Uncharacterized
Overlap with the known regulon: precision 58%, recall 85%
